Hemiballismus
Homo sapiens, DisGeNET, curated associations

UMLS: C0221169
Class: Disease or Syndrome

Associated genes (6):
- CP (ceruloplasmin): score 0.30; CTD; 1 papers
- DRD2 (dopamine receptor D2): score 0.30; CTD; 1 papers
- HTR2A (5-hydroxytryptamine receptor 2A): score 0.30; CTD; 1 papers
- OPRM1 (opioid receptor mu 1): score 0.30; CTD; 1 papers
- PDYN (prodynorphin): score 0.30; CTD; 1 papers
- PPP1R1B (protein phosphatase 1 regulatory inhibitor subunit 1B): score 0.30; CTD; 1 papers
